Organism: Homo sapiens
Source: singleCellBase
Tissue: Yolk sac

Markers, PMID 32499656 (7):
BHLHE41, CX3CR1, FOSB, JUN, NR4A1, SALL1, SPP1

Cell type: Microglia cells, Yolk sac
Papers: Deciphering human macrophage development at single-cell resolution
